GO0045722 positive regulation of gluconeogenesis
Homo sapiens, miEAA, miRWalk GO mature

microRNAs (36):
- hsa-let-7b-5p
- hsa-miR-100-5p
- hsa-miR-106b-3p
- hsa-miR-130b-3p
- hsa-miR-132-3p
- hsa-miR-153-3p
- hsa-miR-15a-5p
- hsa-miR-17-5p
- hsa-miR-182-5p
- hsa-miR-183-5p
- hsa-miR-186-5p
- hsa-miR-196a-5p
- hsa-miR-197-3p
- hsa-miR-223-3p
- hsa-miR-23a-3p
- hsa-miR-24-3p
- hsa-miR-27a-3p
- hsa-miR-320a-3p
- hsa-miR-324-5p
- hsa-miR-335-5p
- hsa-miR-34a-5p
- hsa-miR-34b-5p
- hsa-miR-34c-5p
- hsa-miR-378a-5p
- hsa-miR-421
- hsa-miR-425-3p
- hsa-miR-449a
- hsa-miR-451a
- hsa-miR-629-5p
- hsa-miR-765
- hsa-miR-766-3p
- hsa-miR-9-5p
- hsa-miR-92a-3p
- hsa-miR-93-5p
- hsa-miR-96-5p
- hsa-miR-98-5p
